Organism: Homo sapiens
Source: BloodGen3 blood transcription modules
Method: co-expression across 16 blood transcriptome conditions

Genes (29):
C8orf34, DNAJB12, FBXO3, HNRNPK, ING3, JADE1, LOC402221, HS.156414, HS.336511, HS.442504, HS.543064, HS.553431, MAX, MTMR12, PCDHGB6, POLR2J3, POTEKP, RNFT1, ROCK1, RXRB, SALL3, SLC71A2, SYPL1, TNFRSF10C, TUBA1C, UGGT1, WRNIP1, ZFAND6, ZFP36L2

Module: M16.74
Module aggregate: A25
